Set: negative regulation of cell death (GO:0060548)
Species: Caenorhabditis elegans
Database: WormEnrichr library GO Biological Process GeneRIF Predicted zscore
Set type: genes predicted for the term from their co-expression with genes already linked to it

Genes (200):
abi-1, acly-2, acs-13, apx-1, athp-1, B0432.8, B0511.12, bath-19, bath-40, bltp-2, C01F1.6, C06A1.4, C10G11.6, C14B1.7, C16A11.3, C27D9.1, C27F2.7, C32D5.10, C50B6.3, C50E3.5, C50F2.2, cbd-1, cdc-48.1, ced-3, cey-2,
cgh-1, chin-1, chl-1, chs-1, clk-2, cpar-1, cpb-3, cpg-1, cpg-2, cye-1, cyld-1, cyp-31A2, D1044.6, dagl-2, deps-1, dgk-4, dgtr-1, dna-2, dog-1, duo-1, duo-3, ect-2, egg-1, egg-2, egg-3,
egg-4, egg-6, elli-1, F13B12.6, F19B10.5, F20G4.2, F26F2.7, F26G1.1, F31F6.1, F33E11.3, F41H10.3, F45F2.10, F54D11.3, F54E12.2, F55A11.7, gfat-1, gfat-2, gla-3, gld-3, gld-4, glh-2, gln-5, glp-1, gls-1, gsox-1,
H04D03.2, H05L14.2, hcp-1, herd-1, him-1, hpo-40, hrde-1, ima-1, ima-2, inpp-4B, ints-2, K05C4.4, K09D9.12, K09E3.7, K11H3.4, K11H3.8, K12D12.5, kca-1, kin-4, klp-19, let-99, lin-41, lotr-1, M01F1.8, M04F3.5,
M106.2, maph-1.2, mask-1, memi-1, memi-2, memi-3, mex-1, mex-5, mip-1, mip-2, mre-11, mrp-4, mrp-7, msh-6, mut-7, nefr-1, nemp-1, nfx-1, nmy-2, nos-1, nos-3, npp-14, npp-7, npp-9, ntl-2.2,
oma-2, oops-1, par-3, par-4, parp-1, perm-1, pgap-1, pid-5, plk-3, pod-1, pold-1, polq-1, ptc-1, puf-10, puf-11, puf-3, puf-5, puf-8, pup-2, R04D3.3, R06C7.2, R07B7.2, R10H10.7, R119.1, rad-54.L,
rcor-1, rev-3, rga-3, rme-2, rmh-1, rnp-8, rrf-3, rskn-1, rtel-1, samp-1, sel-5, sep-1, set-14, slmp-1, smc-6, sqv-5, sumv-1, T07C4.3, T11G6.5, T19B4.5, T23H2.3, T24D1.3, tbc-20, tbcd-1, W06B4.1,
wago-1, wago-4, wdr-5.3, wee-1.3, wrn-1, xnd-1, xpf-1, Y102A5C.5, Y41D4B.4, Y48G1BL.5, Y53C12A.11, Y56A3A.16, Y57A10A.1, Y57A10A.31, Y59A8B.21, Y65A5A.2, Y73B3A.1, zim-3, zipt-7.1, znf-236, ztf-1, ztf-20, zwl-1, zyg-11, zyg-9
